GO term: negative regulation of toll-like receptor 9 signaling pathway
Species: Bos taurus
Database: Gene Ontology annotations
Description: Any process that stops, prevents, or reduces the frequency, rate, or extent of toll-like receptor 9 signaling pathway.
Identifier: GO:0034164
Synonyms: negative regulation of TLR9 signaling pathway; negative regulation of toll-like receptor 9 signalling pathway
Parent terms: is a regulation of toll-like receptor 9 signaling pathway; is a negative regulation of cytoplasmic pattern recognition receptor signaling pathway
Regulates: negatively regulates toll-like receptor 9 signaling pathway
Aspect: biological process
Evidence codes: IEA electronic annotation; ISS sequence or structural similarity

Genes annotated directly (1):
- RAB7B (RAB7B, member RAS oncogene family): involved in, ISS

Genes annotated directly: involved in, IEA (5):
PLD4, PLD3, GRAMD4, PPT1, PTPRS
